Neuropeptide S receptor (NPSR)
Therapeutic Target Database, patented-recorded target

Gene: NPSR1
Synonyms: PGR14; Gprotein coupled receptor for asthma susceptibility; Gprotein coupled receptor PGR14; Gprotein coupled receptor 154; GPRA; GPR154; G-protein coupled receptor for asthma susceptibility; G-protein coupled receptor PGR14; G-protein coupled receptor 154
Class: GPCR rhodopsin
Function: Promotes mobilization of intracellular Ca(2+) stores. Inhibits cell growth in response to NPS binding. Involved in pathogenesis of asthma and other IgE-mediated diseases. G-protein coupled receptor for neuropeptide S (NPS).

Drugs by highest clinical status
Patented: PMID27788040-Compound-6 (antagonist); Oxazolo[3,4-a]pyrazine derivative 4 (antagonist); Imidazo pyridine derivative 4 (antagonist); 4,5,6,7-tetrahydrofuro[3,4-c]pyridine-1(3H)-one derivative 1 (antagonist); Oxazolo[3,4-a]pyrazine derivative 2 (antagonist); Imidazo pyridine derivative 6 (antagonist); 4,5,6,7-tetrahydrofuro[3,4-c]pyridine-1(3H)-one derivative 3 (antagonist); PMID27788040-Compound-6b (antagonist); Indandione derivative 2 (antagonist); 4,5,6,7-tetrahydrofuro[3,4-c]pyridine-1(3H)-one derivative 4 (antagonist); PMID27788040-Compound-5a (antagonist); PMID27788040-Compound-6c (antagonist); Oxazolo[3,4-a]pyrazine derivative 3 (antagonist); PMID27788040-Compound-5b (antagonist); 4,5,6,7-tetrahydrofuro[3,4-c]pyridine-1(3H)-one derivative 2 (antagonist); Imidazo pyridine derivative 5 (antagonist); Indandione derivative 1 (antagonist); Indandione derivative 3 (antagonist); Oxazolo[3,4-a]pyrazine derivative 6 (antagonist); Oxazolo[3,4-a]pyrazine derivative 5 (antagonist); Oxazolo[3,4-a]pyrazine derivative 1 (antagonist); Oxazolo[3,4-a]pyrazine derivative 7 (antagonist); PMID27788040-Compound-5c (antagonist); PMID27788040-Compound-5 (antagonist); Indanone and indandione derivative 1 (antagonist); PMID27788040-Compound-6a (antagonist)
Investigative: SHA 68 (antagonist); PI1 (antagonist); QA1 (antagonist)
